Phenotype: inviable after spore germination, single cell division
Species: Schizosaccharomyces pombe
Database: PomBase single-locus phenotype annotations
Description: A phenotype in which a spore germinates to produce a cell that undergoes a single round of cell division, and then dies.
Identifier: FYPO:0002280
Synonyms: inviable following spore germination, single cell division; inviable germinated spore, single cell division; lethal after spore germination, single cell division
Parent terms: is a inviable after spore germination
Child terms with annotated genes: inviable after spore germination, single cell division, normal cell morphology (8); inviable after spore germination, single cell division, abnormal cell shape (49); inviable following spore germination, single cell division, abolished mitotic sister chromatid separation (2); inviable following spore germination, single cell division, unequal chromosome segregation (1); inviable after spore germination, single cell division, small cell (1); inviable after spore germination, single cell division, multiseptate cell (1)

Genes whose perturbation gives this phenotype (8):
- cdc42 (Rho family GTPase Cdc42): cdc42-mCherrySW-noCAAX (partial_amino_acid_deletion, Not assayed or wild type, microscopy) PMID:25837586
- cut9 (anaphase-promoting complex TPR lobe subcomplex subunit Cut9/Apc6): cut9delta (deletion, microscopy) PMID:7798319
- dea2 (adenine deaminase Dea2): dea2delta (deletion, microscopy) PMID:23697806
- idi1 (isopentenyl-diphosphate delta-isomerase Idi1): idi1delta (deletion, microscopy) PMID:23697806
- nuf2 (protein Nuf2): nuf2delta (deletion, microscopy) PMID:23697806
- pmm1 (phosphomannomutase Pmm1): pmm1delta (deletion, cell growth assay) PMID:11839792
- prp31 (U4/U6-U5 snRNP complex subunit Prp31): prp31delta (deletion, microscopy) PMID:10871341
- rpb1 (DNA-directed RNA polymerase II subunit Rpb1): rpb1-CTD-S5A (amino_acid_mutation, Not assayed or wild type, microscopy) PMID:20605454

Further genes annotated to more specific terms (60):
enp2 fcf2 gpi13 hem1 hcn1 syf2 spf30 mtr4 pol1 tim22 dfp1 sec10 ost3 ypp1 sum3 erg25 usp107 pre10 sec1 SPOM_SPBC609.01 gpi15 phs1 uso1 pyr1 tna1
brx1 erg9 orc2 gas1 rpc31 mpg1 erg8 gwt1 rpb7 utp24 swp1 sed5 tda1 erb1 utp6 hom2 rgf3 gef1 sec62 lto1 nce103 trp4 shk1 sad1 bir1
ceo5 pup3 rix1 hrf1 cdc23 erg12 trp2 mrpl51 mcm2 rpc82
